regulation of interleukin-12 production
Mus musculus, Gene Ontology annotations

Any process that modulates the frequency, rate, or extent of interleukin-12 production.

Identifier: GO:0032655
Synonyms: regulation of IL-12 production
Parent terms: is a regulation of cytokine production
Regulates: regulates interleukin-12 production
Child terms with annotated genes: negative regulation of interleukin-12 production (20); positive regulation of interleukin-12 production (45)
Aspect: biological process
Evidence codes: IDA direct assay; ISO sequence orthology

Genes annotated directly (3):
- Cd47 (CD47 antigen (Rh-related antigen, integrin-associated signal transducer)): involved in, ISO
- Foxp1 (forkhead box P1): involved in, ISO
- Mast2 (microtubule associated serine/threonine kinase 2): involved in, IDA PMID:14764729

Further genes annotated to more specific terms (62):
Unc93b1, Ltb, Ccl19, Plcb1, Mapk14, Mapk11, Cd40, Flt3, Ifng, Nlrc3, Nfkb1, Rel, Hmgb1, Tnfrsf9, Lep, Plcg2, Slamf1, Irf1, Pibf1, Tlr2, Defb25, Hspd1, Irf8, Isl1, Il10,
Cmklr1, Syk, Tlr6, Il16, Tlr9, Arrb2, Irf5, Nod2, Thbs1, Il17a, Cd40lg, Traf6, Acp5, Tlr4, Irak3, Clec7a, Mefv, C1qbp, Il23a, Tigit, Tnfsf9, Ager, Tnfsf4, Lilra5, Laptm5,
Scimp, Jak3, Tirap, Tlr8, Cd36, Tlr3, Il23r, Il12b, Ccr7, Mdk, Ido1, Rela
